Compound: CI-1040
Species: Homo sapiens
Database: DSigDB
Evidence: Therapeutic Target Database

Inhibitor (17):
AKT1, AKT2, AKT3, CHEK1, GSK3B, LCK, MAP3K1, MAP3K2, MAPK1, MAPK11, MAPK12, MAPK14, MAPK8, PRKCA, ROCK1, RPS6KB1, SGK1
